GO term: RNA (guanine-N7)-methylation
Species: Caenorhabditis elegans
Database: Gene Ontology annotations
Description: The addition of a methyl group to the N7 atom in the base portion of a guanine nucleotide residue in an RNA molecule.
Identifier: GO:0036265
Parent terms: is a RNA methylation
Child terms with annotated genes: rRNA (guanine-N7)-methylation (1); tRNA (guanine-N7)-methylation (3); RNA 5'-cap (guanine-N7)-methylation (2)
Aspect: biological process
Evidence codes: IBA biological aspect of ancestor; IEA electronic annotation

Genes annotated directly (2):
- metl-1 (tRNA (guanine-N(7)-)-methyltransferase): involved in, IBA
- wdr-4 (tRNA (guanine-N(7)-)-methyltransferase non-catalytic subunit): involved in, IEA

Further genes annotated to more specific terms (4):
- B0205.8 (TFG domain-containing protein)
- C04F5.8 (tRNA (guanine(46)-N(7))-methyltransferase)
- C27F2.4 (Methyltransferase BUD23)
- tag-72 (mRNA cap guanine-N(7) methyltransferase)
